# telencephalon development

Organism: Mus musculus
Source: miEAA, miRPathDB GO Biological process mature

microRNAs (4):
mmu-miR-3080-3p, mmu-miR-3092-3p, mmu-miR-532-5p, mmu-miR-1946b
